GO term: DNA N-glycosylase activity
Species: Bos taurus
Database: Gene Ontology annotations
Description: Catalysis of the removal of damaged bases by cleaving the N-C1' glycosidic bond between the target damaged DNA base and the deoxyribose sugar. The reaction releases a free base and leaves an apurinic/apyrimidinic (AP) site.
Identifier: GO:0019104
Synonyms: DNA glycosylase activity
Parent terms: is a hydrolase activity, hydrolyzing N-glycosyl compounds; is a catalytic activity, acting on DNA
Child terms with annotated genes: mismatch base pair DNA N-glycosylase activity (4); oxidized base lesion DNA N-glycosylase activity (2); alkylbase DNA N-glycosylase activity (1); deaminated base DNA N-glycosylase activity (3)
Aspect: molecular function
Evidence codes: IBA biological aspect of ancestor; IDA direct assay; IEA electronic annotation; ISS sequence or structural similarity

Genes annotated directly (3):
- NEIL3 (nei like DNA glycosylase 3): enables, IEA; ISS; IBA
- NEIL1 (nei like DNA glycosylase 1): enables, IEA; IBA
- SMUG1 (single-strand-selective monofunctional uracil-DNA glycosylase 1): enables, IDA PMID:11526119; IEA

Genes annotated directly: enables, IEA (4):
MPG, NEIL2, NTHL1, TDG

Further genes annotated to more specific terms (5):
MBD4, MUTYH, OGG1, PCNA, UNG
